Set: mitochondrial RNA metabolic process (GO:0000959)
Species: Caenorhabditis elegans
Database: WormEnrichr library Coexpression Predicted GO Biological Process 2018
Set type: genes predicted for the term from their co-expression with genes already linked to it

Genes (200):
aap-1, aars-2, acl-6, acly-2, aka-1, algn-8, alkb-8, ani-2, ani-3, apc-1, apc-17, app-1, atl-1, C17G10.1, cas-2, catp-6, cdc-48.1, cdc-48.2, cdk-11.1, cec-10, cep-1, cgh-1, chin-1, chl-1, cin-4,
clk-2, cogc-3, coh-3, coh-4, cpb-3, cra-1, csr-1, cua-1, cye-1, cyp-31A2, cyp-31A3, czw-1, ddb-1, dis-3, disl-2, dna-2, dog-1, drh-3, drp-1, egg-4, egl-45, ego-1, eif-2A, elli-1, elpc-1,
erfa-3, eri-1, erl-1, exo-1, F25G6.9, F26F2.7, F44E7.4, F52C6.3, fbf-1, fbf-2, fcd-2, fln-1, gla-3, glh-2, glp-1, gly-14, gmps-1, gop-1, got-2.1, haf-3, him-1, him-3, him-6, hmt-1, hrde-1,
htp-3, iars-1, iars-2, ima-1, ima-2, imb-3, immt-2, ints-1, ints-2, ipla-3, K05C4.5, K10C3.5, K12D12.5, kars-1, kca-1, klp-19, lars-1, lars-2, letm-1, mars-1, met-2, mlst-8, mppb-1, mre-11, mrp-4,
mrp-7, msh-2, msh-5, msh-6, mtg-1, mut-14, mut-7, natc-1, nfx-1, nmy-2, nol-9, nos-1, npp-14, npp-15, npp-6, npp-9, nrde-1, ntl-2.2, nud-1, ocrl-1, parg-1, parn-1, pgap-1, plk-2, pold-1,
pole-1, polq-1, ppgn-1, ppw-1, prde-1, prg-1, prmt-5, psme-4, ptr-2, puf-3, puf-5, puf-8, qars-1, qns-1, R05D3.12, ran-3, rbd-1, rde-1, rga-3, rme-2, rnp-8, rod-1, rpl-11.1, rpn-1, rpn-2,
rpn-5, rrf-3, rtel-1, sart-3, sdha-2, sep-1, skih-2, smg-8, smgl-1, smgl-2, snpc-1.2, spd-5, sqv-6, such-1, sun-1, T05H10.1, tars-1, tat-3, tbc-2, tbcd-1, toe-1, top-3A, top-3B, tpp-2, uba-1,
ufd-3, vars-1, vha-7, vps-16, vps-18, vps-35, wago-4, wee-1.3, wrn-1, xpb-1, xpc-1, xpd-1, xpf-1, xpo-3, Y119D3B.14, Y45F10D.7, Y48B6A.13, Y53C12B.1, Y54E10A.11, Y57A10A.31, zipt-7.1, ZK973.1, znfx-1, zwl-1, zyg-9
